Relations of Homo sapiens DSCC1 in curated interaction databases, through Pathway Commons

DSCC1 interacts with AQP12B (BioGRID) [PMID 33961781]; BBS7 (BioGRID) [PMID 26186194]; BDH2 (BioGRID) [PMID 33961781]; C10orf53 (BioGRID) [PMID 33961781]; CCT8L2 (BioGRID) [PMID 33961781]; CDIPT (IntAct/BioGRID) [PMID 28514442, 33961781]; CHTF18 (IntAct/BioGRID/HPRD) [PMID 12766176, 12930902, 22939629, 26186194, 28514442, 33961781]; CHTF8 (IntAct/BioGRID/HPRD) [PMID 12766176, 12930902, 26186194, 28514442, 33961781]; CPNE5 (IntAct/BioGRID) [PMID 28514442, 33961781]; DDX11 (BioGRID) [PMID 18499658]; DERPC (HPRD) [PMID 12930902]; DNAI2 (BioGRID) [PMID 33961781]; EEF1AKMT3 (BioGRID) [PMID 33961781]; F9 (IntAct/BioGRID) [PMID 28514442, 33961781]; FAM3D (BioGRID) [PMID 33961781]; FAM81A (BioGRID) [PMID 33961781]; FGFR3 (IntAct) [PMID 32814053]; GSTM3 (BioGRID) [PMID 33961781]; GTF2F1 (IntAct/BioGRID) [PMID 26186194, 28514442, 33961781]; HMBOX1 (IntAct/BioGRID) [PMID 26496610]; HNRNPCL2 (BioGRID) [PMID 33961781]; KLHL34 (BioGRID) [PMID 33961781]; LGI1 (BioGRID) [PMID 33961781]; MYH7B (BioGRID) [PMID 33961781]; NAA11 (BioGRID) [PMID 33961781].
DSCC1 interacts with NAPA (BioGRID) [PMID 35831314]; P4HA2 (IntAct/BioGRID) [PMID 28514442]; PCNA (BIND/BioGRID/HPRD) [PMID 12171929, 12766176, 35831314]; PLBD1 (BioGRID) [PMID 33961781]; PLPPR2 (IntAct/BioGRID) [PMID 26186194, 28514442, 33961781]; QKI (BioGRID) [PMID 33961781]; RAD51B (BioGRID) [PMID 33961781]; RFC2 (IntAct/BioGRID/HPRD) [PMID 12930902, 26186194, 28514442, 33961781]; RFC3 (IntAct/BioGRID/HPRD) [PMID 12766176, 12930902, 26186194, 28514442, 33961781]; RFC4 (IntAct/BioGRID/HPRD) [PMID 12930902, 26186194, 28514442, 33961781, 35831314]; RFC5 (IntAct/BioGRID/HPRD) [PMID 12930902, 26186194, 28514442, 33961781]; RFXANK (BioGRID) [PMID 33961781]; SLC22A23 (IntAct/BioGRID) [PMID 28514442, 33961781]; SLC35G2 (IntAct/BioGRID) [PMID 26186194, 28514442, 33961781]; SLC39A7 (BioGRID) [PMID 33961781]; SSRP1 (BioGRID) [PMID 35271311]; TAF12 (BioGRID) [PMID 33961781]; TAF8 (IntAct/BioGRID) [PMID 28514442, 33961781]; THOC1 (BioGRID) [PMID 26344197]; TRIM67 (BioGRID) [PMID 36215168]; UBQLN1 (IntAct) [PMID 32814053]; UBXN6 (BioGRID) [PMID 33961781]; VCPIP1 (BioGRID) [PMID 33961781]; WDHD1 (BioGRID) [PMID 35831314]; ZUP1 (BioGRID) [PMID 29576527].
DSCC1 is in a complex with CHTF18 (CORUM) [PMID 12766176, 12930902, 17545166, 18499658]; CHTF8 (CORUM) [PMID 12766176, 12930902, 17545166]; DDX11 (CORUM) [PMID 18499658]; ESCO1 (CORUM) [PMID 18499658]; PCNA (CORUM) [PMID 18499658]; POLH (CORUM) [PMID 17545166]; RFC2 (CORUM) [PMID 12930902, 17545166]; RFC3 (CORUM) [PMID 12766176, 12930902, 17545166]; RFC4 (CORUM) [PMID 12930902, 17545166]; RFC5 (CORUM) [PMID 12930902, 17545166]; WDHD1 (CORUM) [PMID 18499658].